glycine metabolic process
Rattus norvegicus, Gene Ontology annotations

The chemical reactions and pathways involving glycine, aminoethanoic acid.

Identifier: GO:0006544
Synonyms: glycine metabolism
Parent terms: is a proteinogenic amino acid metabolic process
Child terms with annotated genes: glycine biosynthetic process (6); glycine catabolic process (7)
Aspect: biological process
Evidence codes: IBA biological aspect of ancestor; IEA electronic annotation; IMP mutant phenotype; ISO sequence orthology; ISS sequence or structural similarity

Genes annotated directly (9):
- Baat (bile acid CoA:amino acid N-acyltransferase): involved in, IEA; ISO
- Fpgs (folylpolyglutamate synthase): involved in, ISO
- Gldc (glycine decarboxylase): involved in, IEA
- Glyat (glycine-N-acyltransferase): involved in, ISS; IBA; ISO
- Gnmt (glycine N-methyltransferase): involved in, IMP PMID:10756111
- Ndp (norrin cystine knot growth factor NDP): acts upstream of or within, ISO
- Phgdh (phosphoglycerate dehydrogenase): acts upstream of or within, ISO
- Shmt1 (serine hydroxymethyltransferase 1): involved in, ISO
- Shmt2 (serine hydroxymethyltransferase 2): involved in, ISO

Further genes annotated to more specific terms (9):
AABR07067762.1, Agxt, Agxt2, Amt, ENSRNOG00000069283, Gcsh, Gcshl1, Hao1, Sardh
